GO term: 9-cis-retinoic acid biosynthetic process
Species: Xenopus tropicalis
Database: Gene Ontology annotations
Description: The chemical reactions and pathways resulting in the formation of 9-cis-retinoic acid, a metabolically active vitamin A derivative.
Identifier: GO:0042904
Synonyms: 9-cis-retinoic acid anabolism; 9-cis-retinoic acid biosynthesis; 9-cis-retinoic acid formation; 9-cis-retinoic acid synthesis
Parent terms: is a retinoic acid biosynthetic process; is a 9-cis-retinoic acid metabolic process
Aspect: biological process
Evidence codes: IBA biological aspect of ancestor

Genes annotated directly: involved in, IBA (4):
aldh1a3, aldh1a2, dhrs9, aldh1a1
